Organism: Xenopus tropicalis
Source: Alliance of Genome Resources disease annotations
Evidence codes: IEA electronic annotation

Associated genes (1):
- elovl5 (ELOVL fatty acid elongase 5): implicated via orthology, IEA based on ELOVL5 (Hsa)

Disease: spinocerebellar ataxia 38
An autosomal dominant cerebellar ataxia that is characterized by slowly progressive ataxia and nystagmus, presenting in mid-adulthood, and has material basis in mutation to the ELOVL5 gene.
Identifier: DOID:0050985
Synonyms: ELOVL5-RELATED CONDITION; SCA38; spinocerebellar ataxia type 38
Parent terms: is a autosomal dominant cerebellar ataxia
